Organism: Homo sapiens
Source: ChEA3 tissue library, breast
Content: genes co-expressed with the factor in samples of this tissue

Co-expressed genes (300):
TREM1, P2RY13, AC006946.12, MTND3P12, MTND5P32, BCL2A1, MTCO3P23, RP11-925D8.3, S100A12, IL1RN, CEACAM4, SLED1, AIF1, RP11-571F15.2, AC008984.7, PROK2, ADGRG3, CLEC4D, FCN1, CTSS, FPR1, RNASE2, RP11-272L13.4, LILRA1, HCAR3,
C19orf38, STX11, RP1-229K20.5, LILRB3, VNN2, GLT1D1, LILRB2, EIF4EP1, SIRPB1, LIPN, PILRA, C5AR1, FGR, LYZ, CTD-2370N5.3, NLRP3, MPEG1, CLEC4A, CD1D, OR2B11, RP11-392O18.2, AQP9, RNASE6, LRRC25, TYROBP,
RP11-8H2.1, THEMIS2, RP11-254B13.4, KCTD9P1, CFP, NCF2, PSMD8P1, CCL3L3, CYBB, TLR8, LMO2, CCL3, CDKN2D, ACP3, IRAK3, CLEC6A, PGLYRP1, EVI2B, RPL18P10, PELI1, RP11-792A8.3, RPL23AP1, CCNG1P1, AC005077.8, CTD-2381F24.1,
RP11-330C7.3, TLR2, SIGLEC9, MMP8, RP11-753B7.2, RPL7P32, ABC7-481722F1.1, SELL, CXCR1, C3AR1, DNAJC19P5, LGALS2, RP11-343H5.4, KLF3, RP11-668G10.2, IL1R2, NCF1C, GCNT7, RBMS1P1, OSCAR, HMGB1P23, LAPTM5, TNF, AC018755.18, C1orf162,
RP1-224A6.8, LCP2, NFIL3, RIT1, RP11-631M6.3, MTND5P2, FLT3, CCL4, CD300LF, TLR1, CLEC4E, C9orf72, RP11-101O6.2, SRGN, NME8, CCL4L2, PRMT2IP, GPR84, LRRC4, RASSF2, RPL9P33, CLEC12A, FUT4, ALOX5AP, PLEK,
OCLM, FCER1G, AC096775.2, RP11-397P13.6, SIRPD, CTD-2562G15.2, LCP1, LRRK2, NFKBIZ, PIK3CG, PTPRE, SDCBPP1, MTRNR2L6, LRRC37A15P, CSF3R, SLC7A7, RP11-10L12.2, ARG1, SAMSN1, EIF4E3, SLC10A5P1, CD300E, TREML4, ADGRE3, NCF1B,
AC079807.3, PTAFR, RGS17P1, HRH2, NFAM1, USP3, SIGLEC14, CEACAM3, CCR1, RP11-848G14.2, SIGLEC22P, RNASE3, CD83, RETN, USP15, BACH1, RPL7L1P3, IFI30, SLA, ITGAM, STK17B, MNDA, CEP295NL, SDR42E2, RPS20P31,
RP11-391L3.5, SNAI3, CFAP144P1, CSGALNACT2, ITGB2, RP11-613F22.6, SLC46A2, FOLR3, FCGR3B, OR52L2P, CLEC5A, AC124914.3, CD300LB, TUT7, FAM209A, ZFP92, RP3-340H11.2, SLC15A4, PHOSPHO1, SERTAD2, GCNT1P3, GPR141, RNF175, JARID2, CLEC12B,
MTRNR2L8, MAP3K8, CLC, LY86, TET2, PLAUR, TNFSF12-TNFSF13, DEDD2, CH17-296N19.1, CREB5, C16orf54, DOK3, KLF11, SIGLEC5, FOXN2, FPR2, RP11-718L23.1, CYRIA, AKIRIN2, RP11-95J11.1, RGL4, LYN, WDR49, RPL23AP40, GAPT,
MTCO3P29, CPVL, ZNF267, TRAF6, RP11-428G5.4, DAZAP2, RP11-1113L8.6, VSIR, KLF10, VSTM1, RP11-123C21.1, ADGRE2, GCA, RPS2P44, CYTIP, EAF1, TMEM121B, LILRA6, PRAM1, OSM, PHB1P5, NPM1P26, RASGRP4, S1PR3, ADA2,
RPS12P20, PTGER2, RIOK3, SLC8A1, CDADC1, TAGAP, FAM149B1P1, RGS2, MGAM, RP11-807C20.2, F5, IL10RA, PRDM2, SAT1, NCF4, CTD-2339M3.1, RP11-767N6.2, HHEX, AOAH, MTCYBP23, CENPUP2, ZC3H7A, TREML3P, CCL3L1, NCF1,
ZBTB34, CLEC7A, RAD23BP3, APOBEC3A, LST1, GLIPR2, PRKCB, OTUD1, TMEM170B, MCEMP1, RPL39P26, RP5-1041C10.3, CD244, CD300A, NAP1L4P1, CXCR4, SIGLEC16, KIR2DS3, RP11-12A2.1, COQ10B, SLC2A3, RNF149, RBM17P1, BRIX1P1, MTF1

Transcription factor: MXD1 (MAX dimerization protein 1)
